HIST1H1E
Homo sapiens, miEAA, NPInter mature

microRNAs (14):
hsa-miR-455-3p, hsa-miR-1180-3p, hsa-miR-877-3p, hsa-miR-760, hsa-miR-193b-3p, hsa-miR-652-3p, hsa-miR-146a-3p, hsa-miR-744-3p, hsa-miR-3147, hsa-miR-548s, hsa-miR-181b-3p, hsa-miR-1276, hsa-miR-331-3p, hsa-miR-186-3p
